peptide hormone secreting cell
Danio rerio, Alliance of Genome Resources curated wild-type expression

Identifier: ZFA:0009100
Synonyms: peptide hormone secreting cells
Parent terms: is a endocrine cell
Child terms with annotated genes: ghrelin secreting cell (6); insulin secreting cell (16); glucagon secreting cell (8); somatostatin secreting cell (10); somatotropin secreting cell (1); follicle stimulating hormone secreting cell (3); luteinizing hormone secreting cell (5); prolactin secreting cell (1); melanocyte stimulating hormone secreting cell (3); parathyroid hormone secreting cell (1); adrenocorticotropic hormone secreting cell (4); thyroid stimulating hormone secreting cell (4)
Aspect: zebrafish anatomy

Genes expressed here (2):
- pomca (proopiomelanocortin a): (Hatching:Long-pec, RNA in situ) PMID:19056374
- prl (prolactin): (Hatching:Long-pec, RNA in situ) PMID:19056374

Further genes annotated to more specific terms (46):
- hnf1ba (HNF1 homeobox Ba)
- pcsk2 (proprotein convertase subtilisin/kexin type 2)
- ucn3l (urocortin 3, like)
- pdx1 (pancreatic and duodenal homeobox 1)
- ghrl (ghrelin and obestatin prepropeptide)
- map3k15 (mitogen-activated protein kinase kinase kinase 15)
- arxa (aristaless related homeobox a)
- scinlb (scinderin like b)
- cdx4 (caudal type homeobox 4)
- pax4 (paired box 4)
- drd2a (dopamine receptor D2a)
- drd2l (dopamine receptor D2 like)
- il1b (interleukin 1, beta)
- gh1 (growth hormone 1)
- sst2 (somatostatin 2)
- dio2 (iodothyronine deiodinase 2)
- tshba (thyroid stimulating hormone subunit beta a)
- lhb (luteinizing hormone subunit beta)
- pomcb (proopiomelanocortin b)
- isl1a (ISL LIM homeobox 1a)
- septin15 (septin 15)
- ins (preproinsulin)
- gcga (glucagon a)
- gck (glucokinase (hexokinase 4))
- nmba (neuromedin Ba)
- adora2aa (adenosine A2a receptor a)
- fshb (follicle stimulating hormone subunit beta)
- spon1b (spondin 1b)
- cdx1b (caudal type homeobox 1 b)
- irx3a (iroquois homeobox 3a)
- slc7a7 (solute carrier family 7 member 7)
- mboat4 (membrane bound O-acyltransferase domain containing 4)
- nkx6-2 (NK6 homeobox 2)
- gper1 (G protein-coupled estrogen receptor 1)
- met (MET proto-oncogene, receptor tyrosine kinase)
- ndufa4l2a (NDUFA4 mitochondrial complex associated like 2a)
- gcgb (glucagon b)
- pcna (proliferating cell nuclear antigen)
- lamc2 (laminin subunit gamma 2)
- ppdpfb (pancreatic progenitor cell differentiation and proliferation factor b)
- kiss1ra (KISS1 receptor a)
- pgr (progesterone receptor)
- sst1.1 (somatostatin 1, tandem duplicate 1)
- pnoca (prepronociceptin a)
- drd2b (dopamine receptor D2b)
- cga (glycoprotein hormones, alpha polypeptide)
